Organism: Homo sapiens
Source: Harmonizome dataset COMPARTMENTS Text-mining Protein Localization Evidence Scores
Set type: cellular component
Association: protein-cellular component associations from automated text-mining of biomedical literature
Measurement: association by text-mining

Genes (21):
ELK1, BRCA1, KCNH6, TEN1, E2F5, E2F3, E2F4, ANGPT1, CDK6, ETS1, GSTM2, RAD50, BRCA2, LGALS4, CCNB1, CDK4, CDK5, RAD51, CDK2, MDM2, CDKN1A

Gene list: brca1-b complex
A protein complex that contains the BRCA1-BARD1 heterodimer, BACH1 and TopBP1, and binds to DNA during S phase at DNA damage sites. (Gene Ontology, GO_0070532)
